Organism: Rattus norvegicus
Source: Rat Genome Database disease ontology annotations
Further genes annotated only to more specific terms: 474
Evidence codes: IDA direct assay; ISO sequence orthology

Genes annotated directly (6):
- Cdk5 (cyclin-dependent kinase 5): ISO from CTD PMID:26945731
- Pecam1 (platelet and endothelial cell adhesion molecule 1): ISO PMID:21839061
- Hdac1 (histone deacetylase 1): ISO PMID:22918830
- Gsk3b (glycogen synthase kinase 3 beta): ISO from CTD PMID:26945731
- Mapt (microtubule-associated protein tau): ISO from CTD PMID:10604746; ISO PMID:28721361 | treatment, IDA PMID:27998769; ISO PMID:22874558
- Ppp2r5d (protein phosphatase 2, regulatory subunit B', delta): ISO PMID:21482799

Disease: tauopathy
A neurodegenerative disease that has material basis in the pathological aggregation of tau protein in so-called neurofibrillary tangles (NFT) in the human brain.
Identifier: DOID:680
Synonyms: tauopathies
Parent terms: is a neurodegenerative disease
Child terms with annotated genes: Alzheimer's disease (469); progressive supranuclear palsy (11)
